GO term: protein-DNA complex
Species: Dictyostelium discoideum
Database: Gene Ontology annotations
Description: A macromolecular complex containing both protein and DNA molecules.
Identifier: GO:0032993
Synonyms: DNA-protein complex
Parent terms: is a protein-containing complex
Child terms with annotated genes: telomere cap complex (3); nucleosome (16); replisome (9); DNA replication preinitiation complex (6); pre-replicative complex (2); transcription preinitiation complex (5)
Aspect: cellular component
Evidence codes: ISS sequence or structural similarity

Genes annotated directly (1):
- gtf2b (transcription initiation factor IIB): part of, ISS

Further genes annotated to more specific terms (39):
brf1, cdc45, DDB_G0275091, DDB_G0278587, DDB_G0279501, DDB_G0280913, DDB_G0285853, DDB_G0286375, DDB_G0288209, DDB_G0288913, DDB_G0294609, gins1, gins2, gins3, gins4, H1, H2Av1, H2Av2, H2Av3, H2AX, H2AZ, H2Bv1, H2Bv3, H3a, H3b,
H3c, H3v1, H3v2, H4a, H4b, orcC, polA1, polA2, polA3, polD1, polD2, repB, rfa1, wdr18
